Organism: Homo sapiens
Source: Enrichr library PFOCR Pathways 2023
Set type: genes read from a pathway figure of a published paper
Resource: https://pfocr.wikipathways.org/

Genes (12):
INS INS2 INSR MAK MAPK1 MAPK3 PDPK1 PPARA PPARD PPARG PRKCD RXRA

Gene list: PMC7076893 F8
Study: PMC7076893
